Compound: Hemicholinium-3
Species: Homo sapiens
Database: DSigDB
Evidence: PubChem bioassay activity

Targets (2):
- PTGER2 (prostaglandin E receptor 2)
- EHMT2 (euchromatic histone lysine methyltransferase 2): Potency 50.1187 uM
